Organism: Homo sapiens
Source: Enrichr library HMDB Metabolites
Set type: enzymes and proteins linked to a metabolite
Resource: http://www.hmdb.ca/downloads

Genes (17):
PFKL, PFKFB1, PFKM, GPI, PFKP, TKTL1, PFKFB2, TKTL2, HK2, TKT, MPI, PFKFB3, GCK, FBP2, FBP1, HK3, PFKFB4

Gene list: F6P (HMDB03971)
